Organism: Gallus gallus
Source: Gene Ontology annotations
Aspect: molecular function
Evidence codes: IBA biological aspect of ancestor; IEA electronic annotation

Genes annotated directly (1):
- TBXAS1: enables, IEA; IBA

GO term: thromboxane-A synthase activity
Catalysis of the reaction: prostaglandin H(2) = thromboxane A(2).
Identifier: GO:0004796
Parent terms: is a intramolecular oxidoreductase activity
